H3K4me2 GM12878 hg19
Homo sapiens, Enrichr library ENCODE Histone Modifications 2015

Set type: genes marked by a histone modification in a cell type, from ChIP-seq
Resource: http://genome.ucsc.edu/ENCODE/downloads.html

Genes (2000):
AADAT AARD ABCA12 ABCG2 ABCG4 ABHD1 ABHD11 ABHD14B ABLIM3 ABR ABRAXAS1 ABRAXAS2 ACAA1 ACBD4 ACO1 ACOT12 ACOXL ACRBP ACSM3 ACTR6 ACTRT3 ADAMDEC1 ADAMTS17 ADAMTS7 ADAMTSL5
ADCY1 ADCY6 ADGRA2 ADGRG6 ADGRV1 ADH5 ADI1 ADIPOR1 ADRB1 ADRB2 ADSS1 AFAP1 AFG2A AFMID AHI1 AHI1-DT AHSA1 AIFM1 AIFM3 AIG1 AJUBA AK1 AK7 AKAP5 AKAP7
ALDH1A3 ALDH5A1 ALDH7A1 ALG5 ALKBH6 ALKBH7 ALOX15P1 ALS2CL AMER1 AMIGO1 AMOTL2 ANGPTL2 ANGPTL4 ANK1 ANKDD1A ANKEF1 ANKRD18DP ANKRD24 ANKRD26 ANKRD29 ANKRD30BL ANKRD31 ANKRD35 ANKRD63 ANKS3
ANO10 ANXA1 ANXA2R AOX1 AP5B1 APBA3 APBB1 APH1B APLN APOBR APOC1 APOM APOOL ARAP3 ARB2BP ARFGEF3 ARG2 ARHGAP22 ARHGAP23 ARHGAP42 ARHGEF18 ARHGEF28 ARHGEF37 ARHGEF9 ARID4B
ARK2C ARL3 ARL4D ARL5C ARL8B ARMC2 ARMC3 ARMC9 ARMCX2 ARNT ARPIN ARPIN-AP3S2 ARSD ARSJ ARSK ART5 ARVCF ASAP2 ASAP3 ASB13 ASB16-AS1 ASCC2 ASXL3 ATG4B ATM
ATOSA ATP12A ATP1B2 ATP5MK ATP6V0A1 ATP6V1C2 ATRIP ATRNL1 ATXN7 ATXN7L1 ATXN7L3 AUNIP AVPI1 AXDND1 AZIN2 B3GALT2 B3GNT4 B4GALNT3 B4GALT7 B9D1 B9D2 BAALC BAIAP2 BAMBI BAZ1B
BBS4 BCAS2 BCAS3 BCAT2 BCCIP BCO1 BCO2 BEX2 BHLHA15 BHLHE23 BID BLVRB BMP3 BNIP5 BORCS7 BORCS7-ASMT BPHL BRCA1 BRD10 BRD9 BRF1 BST1 BTD BTN2A1 BZW2
C15orf40 C16orf46 C17orf107 C18ORF21 C19orf38 C19orf44 C19orf47 C19orf48P C19orf73 C1orf115 C1orf174 C1orf21 C1QTNF1 C1R C2orf72 C3orf62 C3orf70 C4orf36 C5orf22 C7orf57 C8orf33 CA11 CA12 CA5B CABYR
CACNA1C CADM2 CAMK1 CAMKK1 CAMP CAND2 CAPG CAPN15 CAPN5 CAPS2 CARD9 CARMIL3 CASP10 CASS4 CASTOR1 CATSPERE CAVIN3 CBL CBX1 CC2D2A CCBE1 CCDC121 CCDC124 CCDC13 CCDC136
CCDC137 CCDC146 CCDC149 CCDC15 CCDC160 CCDC169 CCDC169-SOHLH2 CCDC180 CCDC181 CCDC184 CCDC28A CCDC39 CCDC40 CCDC63 CCDC68 CCDC7 CCDC74B CCDC85A CCL4 CCL5 CCN1 CCNA1 CCNC CCNE2 CCNI2
CCNJL CCNT1 CCR8 CCT4 CD1D CD276 CD28 CD2BP2 CD3E CD6 CD93 CDC14B CDC20B CDC42BPA CDH1 CDH15 CDHR1 CDK5R2 CDKL1 CDKL2 CDKL3 CDS1 CDYL2 CEACAM1 CEACAM21
CECR7 CEMIP CEP104 CEP126 CEP162 CEP170B CEP250 CEP70 CEP76 CEP83 CEP89 CERKL CES2 CES3 CFAP144 CFAP161 CFAP20DC CFAP251 CFAP263 CFAP299 CFAP300 CFAP43 CFAP65 CFAP68 CFAP69
CFAP90 CFAP91 CFAP92 CFAP97 CGNL1 CGREF1 CHAC1 CHCHD5 CHFR CHMP4A CHMP7 CHN1 CHRNA7 CHRNB4 CHST3 CHST4 CHST6 CHTOP CIAO2B CIAPIN1 CIDEB CILK1 CIMIP5 CIMIP6 CISD2
CITED1 CIZ1 CKAP2 CKMT2 CLCN4 CLCN6 CLDN1 CLEC12A CLEC17A CLEC6A CLIC3 CLPSL2 CLYBL CNKSR2 CNN2 CNPY4 CNTN4 CNTROB COA1 COA4 COA5 COIL COL12A1 COL23A1 COL24A1
COL25A1 COL4A3 COL4A4 COL6A1 COMMD10 COMMD9 COPG1 COPS5 COPS7B COPS8 COPZ2 COQ5 COQ8A COQ9 COXFA4L3 CPE CPED1 CPLANE2 CPQ CPT1C CRB3 CREB1 CREG2 CRIP3 CRISPLD2
CRLF2 CSRP2 CSTF2 CSTF2T CT62 CTBP2 CTC1 CTHRC1 CTNNA3 CTNNBIP1 CTPS2 CTSF CTSL CTTN CTTNBP2 CXCL10 CXCL2 CXCL3 CYP27A1 CYP2J2 CYP2S1 CYP4V2 DAGLA DAZAP2 DBN1
DBNDD1 DCHS1 DCLK2 DCUN1D2 DDIT4L DDX11L2 DDX51 DDX55 DDX59 DDX60L DEFA10P DEFA4 DEGS2 DELE1 DEMA1 DENND1B DENND2C DENND6B DERL2 DEUP1 DFFB DGAT2L6 DGCR6 DHDH DHH
DHRS4 DHRS4L2 DHRS7B DHX37 DHX38 DHX40 DHX57 DIPK1B DIRAS2 DIRC3 DIS3L2 DISP2 DISP3 DKK2 DKKL1 DLL1 DMAC2L DMAP1 DNAAF11 DNAAF3 DNAAF4-CCPG1 DNAH11 DNAH7 DNAH8 DNAI3
DNAJC27 DNAJC28 DNASE1L1 DNER DNM1 DOC2A DOCK5 DOCK9 DOK4 DOLK DOP1A DPH6 DPY19L3 DPY30 DPYSL5 DRC1 DRC11 DRC7 DRC9 DROSHA DSCR9 DSEL DUOXA2 DUS2 DUSP12
DUSP15 DUSP2 DUSP23 DYNC1I1 DYNC2H1 DYNLRB1 DYNLT5 DYTN DZIP1L E2F8 ECD ECM2 EDA EDDM3B EEF1D EEPD1 EFCAB10 EFCAB12 EFNA4 EFNB3 EGF EGR4 EHD3 EHHADH EID3
EIF1AD EIF2A EIF4E1B ELAPOR2 ELOB ELP2 EMC3 EMC4 EMC6 EML5 ENAH ENHO ENPP1 ENPP5 ENTPD2 ENTPD3-AS1 ENTPD7 ENTPD8 EOGT EOMES EPB41L4A EPCIP EPG5 EPHA7 EPHX1
EPHX4 ERCC1 EREG ERI2 ERICH3 ERICH6 ERMAP ERMN ESPN ESRRA ESYT3 ETNK2 EXOC1 EXOSC3 F2R F2RL1 F2RL3 F5 FAAH2 FAHD1 FAM124A FAM131C FAM13A FAM151B FAM161A
FAM161B FAM171A1 FAM184B FAM201A FAM216A FAM222A FAM47E-STBD1 FAM53A FAM81A FAM86C1P FAM86EP FANCD2 FARP1 FASN FASTKD2 FAXC FAXDC2 FBF1 FBLN7 FBXL2 FBXL8 FBXO32 FBXO41 FBXO44 FBXO47
FBXO6 FBXW9 FCHO2 FCRL4 FDXACB1 FGF13 FGF14-IT1 FGFR1OP2 FGFR3 FGL2 FHAD1 FHL1 FIBCD1 FILIP1 FIZ1 FKBP7 FLJ34208 FLJ35024 FLJ41941 FLJ42102 FLT3 FLYWCH2 FMO4 FMO5 FNDC4
FOXD3 FOXJ1 FOXO4 FPGT FPGT-TNNI3K FREM2 FRMD3 FRMPD1 FSTL4 FSTL5 FUZ FYB1 FZD9 GAB1 GABPB2 GADD45G GADL1 GALC GALM GALNS GALNT3 GAN GAPT GARIN2 GATA4
GATAD1 GBP6 GBX1 GCNT2 GCOM1 GDF15 GFOD2 GGACT GGN GGPS1 GGT7 GID4 GIPC2 GJA3 GJA4 GJB2 GJC3 GLI3 GLIDR GLIPR1L1 GLIPR2 GLRA3 GLT8D2 GNB1L GNB3
GNMT GNPDA1 GOLT1A GP1BB GPA33 GPAM GPC2 GPR132 GPR171 GPR176 GPR27 GPR3 GPRASP3 GPRC5C GPRIN3 GPX7 GRAP2 GREM1 GRHL1 GRIPAP1 GSDMD GSK3A GSTM4 GTF2A2 GTF2H1
GTSE1 GTSE1-DT GUSBP5 GXYLT2 GZF1 H1-0 H1-1 H2AC16 H2BC5 H4C1 HACD1 HACD4 HACL1 HAGH HARS2 HAUS7 HAX1 HCG25 HDAC11 HDAC4 HECA HELZ HENMT1 HERC3 HES2
HES6 HEYL HHLA2 HID1 HIGD2B HINT1 HIVEP3 HLA-H HLF HLX HMGN2 HNRNPUL2 HNRNPUL2-BSCL2 HOXA5 HOXC9 HPCAL4 HPGD HPS5 HSBP1 HSD11B1 HSD11B2 HSD17B14 HSD52 HSF1 HSPA6
HSPA9 HSPBAP1 HTR6 HTR7 HTRA2 HUNK HYAL3 HYKK IARS1 IBA57 ICA1L IDH3G IDO1 IER3IP1 IFI27L2 IFT172 IFT22 IFT52 IFT70B IGF2BP1 IGFBP7 IGSF9 IKBIP IKBKB IL11RA
IL12RB1 IL13RA1 IL17RC IL18 IL18RAP IL1B IL23R IL40 IL5RA IL9R IMPA1 IMPACT IMPDH1 INAFM1 ING1 INGX INIP INPP4B INPP5B INTS13 INTS4P1 INTU IPCEF1 IRAK2 IRF6
ISCA2 ISM2 ITGA6 ITGAL ITGAM ITGB4 ITGB5 ITPA IZUMO1 JADE3 JAKMIP2 JAML JCAD JCHAIN JPH1 KANK1 KANK3 KATNAL2 KATNB1 KBTBD4 KCNA5 KCNG1 KCNH1 KCNH4 KCNJ11
KCNK13 KCNK6 KCNMA1 KCNS1 KCNS3 KCTD11 KCTD13 KCTD5 KCTD9 KDELR3 KHDRBS3 KIAA0319 KIAA1549 KIF13A KIF14 KIF5A KIF9 KIFC3 KIR3DX1 KIRREL2 KLC3 KLF14 KLHDC3 KLHL18 KLHL32
KLHL35 KNSTRN KRT10-AS1 KRT18 KRTCAP2 L2HGDH LACC1 LAMA5 LANCL1 LDAH LDLRAD3 LENG9 LEPROTL1 LGALS1 LGALS12 LGALS2 LGALS8-AS1 LGI3 LHFPL3 LIAT1 LINC00114 LINC00421 LINC00426 LINC00471 LINC00472
LINC00475 LINC00652 LINC00954 LINC01465 LINC01530 LINC02381 LINC02872 LINC02909 LIPT1 LLGL2 LNX1 LOC100128640 LOC100129046 LOC100129387 LOC100130093 LOC100130231 LOC100130855 LOC100130987 LOC100131176 LOC100131193 LOC100131366 LOC100132774 LOC100133445 LOC100233209 LOC100271722
LOC100287042 LOC100287482 LOC100287814 LOC100288748 LOC100288974 LOC100289509 LOC100302650 LOC100499227 LOC100499484 LOC100505715 LOC100505738 LOC100505894 LOC100506013 LOC100506385 LOC100506714 LOC100506874 LOC100506930 LOC100507053 LOC100507156 LOC100507218 LOC100507246 LOC100507373 LOC100507421 LOC100507466 LOC100507489
LOC100507589 LOC100507600 LOC144486 LOC145474 LOC147804 LOC148413 LOC155060 LOC219347 LOC255130 LOC283143 LOC283194 LOC283481 LOC283683 LOC284385 LOC284408 LOC284798 LOC286367 LOC338651 LOC340544 LOC344967 LOC375196 LOC386758 LOC389765 LOC391322 LOC392232
LOC400891 LOC401052 LOC401074 LOC401431 LOC439949 LOC441242 LOC442421 LOC494558 LOC641467 LOC641518 LOC642846 LOC642852 LOC643037 LOC643733 LOC643770 LOC644961 LOC646762 LOC647979 LOC648691 LOC653653 LOC654433 LOC728084 LOC729177 LOC729234 LOC729506
LOC729852 LOC730091 LOC80054 LOC81691 LOC92249 LPAR1 LPAR3 LPP LRGUK LRRC1 LRRC27 LRRC75B LRRIQ1 LRRIQ3 LRRK2 LRRN1 LTBP1 LTBP2 LTBR LUC7L2 LURAP1 LYPD5 LYRM7 LYSMD1 LZTR1
MAB21L3 MACF1 MACROD1 MAGEH1 MAL2 MANEA MANSC1 MAP2 MAP2K5 MAP3K12 MAP3K13 MAPK4 MAPK8IP1 MARK1 MAST1 MATN3 MAU2 MBLAC2 MCAT MCEE MCF2L MCF2L-AS1 MCIDAS MCMDC2 MCTP1
MDH1B MDS2 MEA1 MECOM MED16 MEI1 MEIOC MEOX1 MERTK METTL1 METTL14 METTL27 MEX3B MFGE8 MFSD2B MFSD8 MGC16703 MGC2752 MGC45800 MICAL2 MIF4GD MINAR1 MIR106B MIR1184-1 MIR1184-2
MIR1184-3 MIR1282 MIR129-2 MIR132 MIR196A1 MIR2277 MIR3165 MIR31HG MIR3621 MIR3662 MIR3680-1 MIR375 MIR3936HG MIR4278 MIR4312 MIR4427 MIR4471 MIR4482 MIR4665 MIR4697 MIR4710 MIR4787 MIR4792 MIR550A1 MIR574
MIR596 MIR9-2 MIRLET7I MIS18A MISO1 MITF MLF1 MMAA MMP11 MMP16 MMP28 MMRN1 MN1 MNS1 MNX1 MOAP1 MOB1A MORF4L2 MORN2 MPHOSPH10 MPP2 MPV17L MPV17L2 MPZL3 MROCKI
MROH8 MRPL2 MRPL20 MRPL24 MRPS18C MRPS21 MRPS23 MS4A7 MSH6 MSL3B MST1R MT1DP MT1E MT1F MT1L MTARC2 MTHFS MTHFSD MTIF2 MTRFR MTTP MTX1 MUTYH MVB12A MVK
MYH10 MYL9 MYLK MYO1D MYO5B MYRIP MYSM1 MYZAP MZT1 MZT2A NAA80 NAALAD2 NAP1L3 NAP1L5 NAPA NAPSA NARS1 NAT14 NAT9 NATD1 NBPF1 NCAM1 NCF2 NCR1 NCSTN
NDRG1 NDUFAF1 NDUFB1 NDUFB11 NDUFB9 NDUFS3 NDUFV3 NEIL2 NEK10 NEK4 NEO1 NEURL1 NEURL1B NFATC2 NFS1 NHLRC1 NHLRC3 NHSL3 NIBAN2 NICOL1 NIF3L1 NIPA1 NIPAL1 NIPSNAP1 NKAPP1
NKD1 NKD2 NKG7 NKX2-3 NLRP14 NLRP3 NME5 NMNAT1 NMU NMUR1 NOC4L NOG NOL3 NOP14 NOS1AP NOTCH2NLA NPDC1 NPEPPS NPHP1 NPM2 NPR3 NPY1R NQO1 NR1I2 NR4A3
NRG4 NRP2 NSL1 NT5C1A NTN4 NUDT17 NUDT6 NUDT8 NUFIP2 NUP188 NUP50 OAF OCRL ODAPH OLFML2A OLFML2B OPHN1 OPLAH OR1F2P OSBP2 OSCP1 OSGIN1 OSM P2RY2 PACSIN1
PADI2 PAH PAIP1 PAK6-AS1 PAOX PAPOLB PAQR3 PARD3B PARP15 PARP16 PBDC1 PBX4 PC PCARE PCDH10 PCDH17 PCDH18 PCDHGA1 PCDHGB3 PCDHGB7 PCDHGC4 PCED1B PCLO PCP4L1 PCSK5
PCSK7 PCYOX1 PDAP1 PDCD11 PDCD2L PDCL PDCL3 PDE7B PDE8B PDGFA PDK4 PDZD9 PEAK3 PECR PELI2 PELO PELP1 PEMT PERP PEX1 PEX11A PEX11G PEX12 PEX13 PEX39
PEX5L PEX7 PFKFB4 PGAP6 PGCKA1 PGGHG PGLS PGM2L1 PGM5 PGM5P2 PHAF1 PHETA1 PHF6 PHF7 PHF8 PHKA1 PHKA2 PHLDA1 PHLDB3 PI4K2A PIAS3 PIGA PIK3R2 PIMREG PIP5KL1
PIPOX PISD PITX3 PKIG PKN1 PLAAT5 PLAU PLCD1 PLCD3 PLCE1 PLCL1 PLD3 PLEK2 PLEKHA7 PLEKHD1 PLEKHG3 PLEKHH1 PLEKHH2 PLEKHM3 PLGRKT PLLP PLOD3 PLPP4 PLPP7 PLS1
PLXNA2 PMCH PNO1 PNPLA3 PODNL1 PODXL POLR2L POLR3F POLR3G POM121C POMGNT2 POPDC1 POPDC3 PORCN POU2AF3 POU6F1 PPAN PPAN-P2RY11 PPDPF PPIL3 PPM1J PPM1M PPOX PPP1R36 PPP1R3C
PPP1R3G PPP1R8 PPP1R9A PPP2R5B PRAME PRDM10 PRDX5 PRELID2 PREX2 PRICKLE1 PRICKLE2 PRKACB PRKCQ PRKN PRNP PROCR PRORP PRORSD1P PROSER2 PROSER3 PROX1 PRPSAP1 PRPSAP2 PRR16 PRR29
PRR34 PRR5-ARHGAP8 PRRG4 PRRT4 PRSS27 PRSS35 PRTFDC1 PRXL2C PSD2 PSMA7 PSMC5 PSME3 PSRC1 PTCRA PTDSS2 PTGER3 PTGES PTGS2 PTK2 PTPDC1 PTPN18 PTPN21 PTPRD PTPRM PWWP2B
PXYLP1 PYGL PYGO2 PYROXD2 QARS R3HDM1 RAB11FIP1 RAB11FIP5 RAB13 RAB15 RAB24 RAB27A RAB2B RAB32 RAB36 RAB3A RAB3B RAB3IL1 RAB4A RAD51AP2 RAD54L2 RADIL RAET1G RAET1K RANBP2
RAPH1 RARB RASA4CP RASAL1 RASGEF1B RASL11B RASSF5 RASSF6 RASSF7 RASSF8 RAVER2 RAX RB1CC1 RBM10 RBM20 RBM34 RBMS2 RBP1 RBPMS2 RCAN3 RCAN3AS RDH13 REEP1 REEP2 RELCH
REM1 RENBP RERG REXO4 RFXANK RGS7 RHCG RHOB RIBC2 RIMKLA RIMS1 RINL RIPK4 RLN1 RLN2 RMND5B RNF135 RNF150 RNF157 RNF168 RNF20 RNF216P1 RNF25 RNF40 RNLS
RNU11 RNU12 ROCK1P1 ROMO1 ROPN1L ROR1 RPL23AP82 RPL28 RPP25L RPP40 RPRML RPS5 RPUSD1 RPUSD4 RRP8 RSPH1 RSPH3 RSPH4A RTKN2 RTL10 RTN1 RTN2 RTN4R RUNDC3B RUSC2
RXFP3 S100A13 S100A9 SACK1H SACS SAMD12-AS1 SAMM50 SBDSP1 SBF2 SCAF1 SCAMP1 SCARF2 SCIN SCML2 SCML4 SCN3B SCN5A SCN8A SCNM1 SCNN1B SCNN1G SDR42E1 SEMA3A SEMA3F SEMA3G
SEMA4B SEMA4F SEMA5B SEMA6C SEPHS1 SEPTIN3 SERHL2 SERINC4 SERP1 SERPINB8 SETD4 SFR1 SFXN2 SGSM1 SGSM3 SH2B1 SH2D5 SH3BGRL2 SH3PXD2B SH3RF3 SHARPIN SHE SHISA5 SHLD1 SIAH3
SIGLEC6 SIRAL1 SIRPG SIX5 SKA3 SKOR1 SLA2 SLC10A4 SLC12A2-DT SLC12A5 SLC16A12 SLC16A13 SLC17A5 SLC18B1 SLC25A10 SLC25A14 SLC25A15 SLC25A27 SLC25A39 SLC25A45 SLC25A5-AS1 SLC26A2 SLC26A6 SLC30A10 SLC30A7
SLC33A2 SLC35A2 SLC35A3 SLC35B1 SLC35F1 SLC37A3 SLC38A12 SLC38A9 SLC39A13 SLC41A1 SLC46A2 SLC47A1 SLC4A11 SLC4A3 SLC4A4 SLC4A8 SLC52A1 SLC66A3 SLC7A7 SLC9A7P1 SLC9C1 SLEAR SLFN12L SMAD6 SMAGP
SMC1B SMIM10 SMIM10L2A SMIM20 SMIM43 SMIM8 SMOC1 SMOX SMPD1 SMPD3 SMS SNAI1 SNCB SNORA41 SNORA80B SNORD50B SNORD54 SNORD60 SNORD61 SNORD72 SNORD82 SNPH SNRNP35 SNRNP48 SNRPC
SNRPD1 SNRPD2 SNTA1 SNURF SNX15 SNX30 SNX32 SOAT2 SOBP SORBS3 SOWAHB SOX21 SOX7 SPA17 SPAG5 SPAG7 SPATA4 SPATA6 SPATA7 SPATC1 SPIB SPINT2 SPIRE1 SPIRE2 SPMIP3
SPMIP4 SPNS1 SPNS3 SRCAP SRPX ST3GAL3 ST8SIA6 STARD10 STEAP1 STEAP1B STEAP2 STK11IP STK32C STK36 STON1 STON1-GTF2A1L STPG2 STRA13 STRADB STRIP2 STX3 STX4 STX8 STXBP1 STXBP6
SUGT1P1 SULT1A1 SUMF2 SUOX SUPT4H1 SUSD4 SVIL SYCE2 SYF2 SYMPK SYNPO2 SYNPO2L SYP SYT17 SYT9 SYTL2 TACC3 TAF6L TAF9B TAL2 TAMALIN TASP1 TATDN1 TATDN3 TAX1BP3
TBCB TBCE TBL3 TBX1 TBXA2R TCEA3 TCF24 TCF7 TCF7L1 TCP11L2 TDP2 TECPR1 TECPR2 TENT2 TERT TESK1 TFAP2C TFAP2E TFCP2L1 TFEC TGFB1I1 TGFBI TGM2 THAP7 THOC3
THOC5 THSD1P1 TIAM1 TICAM1 TIFAB TIGD7 TIMELESS TIMM22 TIMM29 TIMM8A TIMP1 TLCD2 TLE1 TLE6 TM2D1 TMED1 TMEFF2 TMEM117 TMEM130 TMEM143 TMEM145 TMEM147 TMEM150C TMEM151B TMEM161B
TMEM221 TMEM232 TMEM244 TMEM25 TMEM250 TMEM253 TMEM255B TMEM256 TMEM256-PLSCR3 TMEM267 TMEM37 TMEM52 TMEM67 TMEM74 TMEM86A TMEM91 TMEM98 TMOD2 TMOD3 TMPPE TMT1A TNFAIP1 TNFRSF18 TNFSF12 TNFSF12-TNFSF13
TNIP3 TNRC6B TNS2 TNS3 TOB2P1 TOMM20L TOR1A TOR2A TPGS1 TPR TRABD2A TRAF4 TRAK2 TRAPPC2L TRAT1 TRIM14 TRIM23 TRIM45 TRIP13 TRMT10A TRMT2B TRMT61A TRNP1 TROAP TRPA1
TRPC1 TRPV3 TSEN34 TSLIG1 TSNAXIP1 TSPAN15 TSPAN19 TSPAN7 TSPAN9 TTC23L TTC27 TTC29 TTC39A TTC7B TTC8 TTL TTLL13 TTLL3 TTLL6 TTLL7 TTLL9 TTPA TTYH2 TUBA1B TUBB2A
TUBB4A TUBBP5 TUBG2 TUFT1 TUG1 TUT1 TXNRD1 TXNRD3 TYRO3 UBE2I UBE2J1 UBE2Q2 UBE2S UBL5 UBXN10 UBXN11 UIMC1 ULBP1 ULBP2 ULBP3 UNC119B UNC13B UNC50 UNC5A UNC5B
UNC5C UPK3A UQCR11 UQCRFS1 URGCP USB1 USE1 USF3 USH1G USP2 USP20 USP35 USP4 USP49 UTP25 VANGL2 VASH1 VAT1L VEZT VGLL3 VHL VPS35L VPS37D VPS50 VSIG10
VSNL1 VSTM2L VTRNA1-1 VTRNA2-1 VWA3B WARS2 WASH2P WASHC2A WDR17 WDR18 WDR5B WDR81 WDR93 WFS1 WHAMMP2 WIPF3 WWC2-AS2 XCR1 XK XKR4 XRCC3 YAP1 YARS1 YIF1A YIPF1
ZAR1 ZBED2 ZBTB14 ZBTB26 ZBTB4 ZBTB8A ZBTB8B ZC3HC1 ZC4H2 ZCCHC12 ZDHHC1 ZDHHC12 ZDHHC23 ZDHHC4 ZFAND1 ZFP3 ZFP37 ZFP69 ZFP69B ZFP90 ZFTRAF1 ZG16B ZHX1 ZIK1 ZKSCAN8
ZMYND10 ZMYND11 ZNF114 ZNF121 ZNF141 ZNF174 ZNF182 ZNF2 ZNF204P ZNF214 ZNF219 ZNF221 ZNF222 ZNF223 ZNF229 ZNF239 ZNF252P ZNF252P-AS1 ZNF260 ZNF286A ZNF302 ZNF321P ZNF324B ZNF35 ZNF354B
ZNF365 ZNF385A ZNF408 ZNF43 ZNF432 ZNF436-AS1 ZNF438 ZNF44 ZNF440 ZNF461 ZNF467 ZNF470 ZNF491 ZNF501 ZNF502 ZNF503 ZNF506 ZNF510 ZNF514 ZNF517 ZNF528 ZNF529 ZNF540 ZNF542P ZNF546
ZNF566 ZNF568 ZNF569 ZNF57 ZNF573 ZNF575 ZNF576 ZNF579 ZNF582 ZNF584 ZNF585A ZNF620 ZNF629 ZNF639 ZNF669 ZNF681 ZNF695 ZNF701 ZNF705A ZNF709 ZNF726 ZNF75A ZNF76 ZNF761 ZNF763
ZNF765 ZNF77 ZNF774 ZNF781 ZNF784 ZNF785 ZNF786 ZNF793 ZNF813 ZNF837 ZNF843 ZNF845 ZNF846 ZNF93 ZNHIT1 ZNHIT3 ZNRF2 ZNRF2P1 ZRSR2 ZSCAN20 ZSCAN23 ZSCAN29 ZSCAN32 ZSWIM2 ZSWIM5
